Transcription factor: RARB (retinoic acid receptor beta)
Species: Homo sapiens
Database: ChEA3 tissue library, hematopoietic
Content: genes co-expressed with the factor in samples of this tissue

Co-expressed genes (300):
RP13-77O11.12, MTND4LP20, ACTRT2, VN1R28P, RP11-753C18.8, AC093084.1, IGLJ5, KRTAP10-13P, LARP7P4, OR8D2, RP11-402P6.9, RP11-366M4.18, RP11-448K10.1, KLK8, RPS28P1, OR5BN2P, RP11-710E1.1, HOXD11, RP11-402P6.15, AP001425.14, RBMXP2, NDUFB9P1, POU5F1P7, AP3B2, EPHX4,
CDADC1, LINC02914, TRAV36DV7, DLGAP2, RP11-41L14.1, ITPRID1, CCDC140, RBM22P13, TMPRSS15, RP11-707M1.9, ZNF736P2Y, RP11-511B7.1, RP11-123J14.1, RP11-718B12.1, CEACAM16, RP11-338O1.3, ELOA3DP, RP11-268G12.2, OR52K2, RP11-408E5.4, PDLIM1P1, SRIP2, RP13-643D4.1, TSPY13P, ZNF705A,
TAC1, RP11-340C20.3, OR2Y1, RCC2P1, AOX1, RPL21P50, CETN1, GGNBP2, RP11-402P6.13, MTCO3P31, RBMXP4, RP11-101E5.7, POM121L4P, CIBAR2, SIGLEC20P, RP11-15P13.1, ADAD1P2, RPL9P31, SFMBT1, APLP1, COX5BP8, SRIP3, CCNG1P1, RP11-322L17.1, SMARCE1P2,
PMP2, RP1-85D24.3, ZNF705D, GTF2A1L, RP6-159A1.2, AK6P2, MILR1, TXNDC2, DDX3P3, TRDN, AC008265.2, PIGFP1, RP11-119H12.3, CTD-2200P10.1, SPDYE21, LRRC34P1, RP1-85D24.2, RP11-366M4.17, LHCGR, PNLIPRP1, SPDYE1, REXO1L2P, NSUN5P1, NCKAP1, CIZ1,
RPL30P16, RGS8, SKINT1L, ADGRE1, RP11-1281K21.9, ATP5MC1P3, RP1-85D24.1, HYDIN, SNRPCP2, RP11-195C7.3, MTCO2P8, MTERF1, COX6B1P4, RP11-241F15.5, BTF3P11, EIF4A2P3, CPXM2, FOXP1, HOXD10, FRG2HP, SPDYE6, HSD17B1, FAM201B, PAX2, EVX2,
IP6K3, CDC27P1, PACRG, UGT3A1, SLC45A1, ADAD1, SPATA31C1, FRRS1L, RP11-358N4.6, EPHB4, SRARP, ABCC12, ZNF285, TTC1, ACE2, LRRC72, CHCHD4P5, ZNF625, NWD1, CYP2C19, SPTLC3, SYNDIG1, PECR, TSPAN19, KIF6,
PPP1R1C, TMEM145, LGI2, CCDC91, CATIP, TRIM4, TUBB4BP4, AP002962.1, ZSWIM7, TSGA10, FBXL18, RP11-411B10.4, AC019178.2, SRPK3, FAM174B, GLDN, FHL5, RP11-557J10.3, JAKMIP3, SP5, STMP1, AC110926.4, RASSF6, HMGB1P47, SETD5,
ABCA2, FUT5, SCGB1D1, AOPEP, ZNF670-ZNF695, COMMD10, CTB-16J4.1, C12orf60, RP11-374M1.9, RP11-40G16.1, HOXD9, CDK13, ASPA, IGHVII-30-43, RPUSD4, ADCY10P1, RP11-680E19.2, SYT5, ZNF625-ZNF20, DEPDC1B, ZNF480, RPL30P11, XRCC3, CYP46A1, ZNF37A,
RFTN1P1, CDH6, SAMM50P1, FBXO15, RP11-690D19.1, SLC27A1, FBXO48, NR2C2, GNPNAT1, PAQR8, TMEM212, TNFRSF9, NBPF3, LHX9, COPS7B, NBDY, ZFHX4, CTD-2509G16.1, EIF2B4, TANC2, RBM48P1, OR5H6, RP5-908D6.1, GCM2, RP3-510O8.3,
ZFAT, CLCA2, CTC-535M15.1, CECR7, SYCE2, HTN3, SOWAHB, NCOA4, CCDC30, PAAF1, USP28, INSRR, RP11-1267H10.3, HMCN2, MAP3K13, NXN, TRGVB, IGSF9, ZC3H14, RFX6, IGSF23, SERPINA10, SSBP3, SNX25, ARL5C,
SYP, ZNF672, RBM47, RPS4XP3, DRC8, MSH2, PON1, GTF3AP2, TMEM53, TNFRSF19, RP11-681L4.2, NEK1, RP11-626K17.5, PSG9, KIR3DX1, DAZ4, SNX31, CCDC90B, APELA, SP100, SHOX, CIMIP5, GS1-124K5.12, COMMD4, HOXD13,
FAUP2, POMT2, ADAT1, LMNTD1, BHMT, PHF2P2, KLF2P4, APOB, XX-CR54.1, BRINP2, DYDC2, ZNF157, SHISAL2A, HSPE1P16, GRIK2, GLP2R, TMPRSS7, CD300LD, TRPM6, TRMT112P6, C2orf92, C4orf36, DAGLB, MRPS15, ZNF471
